# external sensory organ precursor cell IIb

Organism: Drosophila melanogaster
Source: FlyBase phenotype annotations (phenotypic class, or the anatomical structure affected)

Second-order precursor cell that develops from an external sensory organ precursor cell I. In the microchaete lineage, it divides to give rise to the thecogen cell and the neuron of an external sensory organ (Gho et al., 1999; Hartenstein and Posakony, 1989). In the development of antennal olfactory sensilla, it produces two daughters, pNa and pNb, which each divide asymmetrically to produce up to four types of olfactory neuron per sensillum (Endo et al., 2012; Chai et al., 2019).

Genes whose perturbation gives this phenotype (12):
- ttk (tramtrack): ttk<osn> (increased number) PMID:11333984
- numb (numb): numb<2> PMID:19822670; numb<S52F> (somatic clone) PMID:16139215; numb<hs.9.Tag:MYC> (increased number, heat sensitive) PMID:16139215; 1 more
- AP-2alpha (Adaptor Protein complex 2, alpha subunit): AP-2α<ear4> (somatic clone) PMID:12194853
- mud (mushroom body defect): mud<f01205> (P-stage) PMID:21074723; mud<4> (P-stage) PMID:21074723
- spdo (sanpodo): spdo<G104> PMID:9550717; spdo<K433> PMID:9550717; spdo<3R6> (somatic clone, increased number) PMID:16113648
- sens (senseless): sens<E2> (somatic clone, increased number) PMID:16554363
- neur (neuralized): neur<11> PMID:12852858
- Arp3 (Actin-related protein 3): Arp3<83F> (somatic clone) PMID:19543274; Arp3<515FC> (somatic clone) PMID:19543274
- WASp (WASp): WASp<3> (somatic clone) PMID:19543274
- N (Notch): N<int.hs> (conditional ts) PMID:9603522; N<l1N-ts1> (ectopic, heat sensitive) PMID:23720047
- Delta (delta): Delta<RF> (ectopic, heat sensitive) PMID:23720047
- Arpc1 (Actin-related protein 2/3 complex, subunit 1): Arpc1<Q25st> (somatic clone) PMID:19543274

Identifier: FBbt:00005167
Synonyms: pIIb; SOPIIb
Parent terms: is a external sensory organ precursor cell
